microRNA set: mir-1275
Species: Homo sapiens
Database: miEAA, miRBase Family precursor

microRNAs (1):
- hsa-mir-1275
